Organism: Homo sapiens
Source: Harmonizome dataset Guide to Pharmacology Chemical Ligands of Receptors
Set type: ligand (chemical)
Association: receptor-ligand (chemical) associations by expert curation
Measurement: association by literature curation

Genes (16):
ADRA2A, ADRA2B, ADRA2C, DRD1, DRD2, DRD3, DRD4, DRD5, HTR1A, HTR1B, HTR1D, HTR2A, HTR2B, HTR2C, HTR6, HTR7

Set: bromocriptine
An indole alkaloid that has formula C32H40BrN5O5. (Chemical Entities of Biological Interest Ontology, CHEBI_3181)
Link: http://www.guidetopharmacology.org/GRAC/LigandDisplayForward?ligandId=35
